Disease: schizophrenia 15
Species: Xenopus tropicalis
Database: Alliance of Genome Resources disease annotations
Description: A schizophrenia that has material basis in a mutation of the SHANK3 gene on chromosome 22q13.33.
Identifier: DOID:0070091
Synonyms: SCZD15
Parent terms: is a autosomal dominant disease; is a schizophrenia
Evidence codes: IEA electronic annotation

Associated genes (1):
- shank3 (SH3 and multiple ankyrin repeat domains 3): implicated via orthology, IEA based on SHANK3 (Hsa)
